Organism: Mus musculus
Source: Alliance of Genome Resources curated wild-type expression (part 1 of 2)
Aspect: anatomical structure
Further genes annotated only to more specific terms: 655

Genes expressed here (1005):
- Ccl1 (C-C motif chemokine ligand 1): (TS23, RNA in situ)
- Helt: (TS23, RNA in situ)
- Zfp60: (TS23, RNA in situ)
- Emx2: (TS23, RNA in situ)
- Paf1: (TS23, RNA in situ)
- Adipor1: (TS23, RNA in situ)
- Cttn: (TS23, RNA in situ)
- Map3k4: (TS23, RNA in situ)
- Ncoa1: (TS23, RNA in situ)
- Junb: (TS23, RNA in situ)
- Sphk2: (TS23, RNA in situ)
- Gzf1: (TS23, RNA in situ)
- Trim47: (TS23, RNA in situ)
- Slc47a1 (solute carrier family 47, member 1): (TS28, RNA in situ)
- Mid1: (TS23, RNA in situ)
- Trim27: (TS23, RNA in situ)
- Rnf43: (TS23, RNA in situ)
- Jrk: (TS23, RNA in situ)
- Susd2: (TS23, RNA in situ)
- Rnf114: (TS23, RNA in situ)
- Zfy1: (TS23, RNA in situ)
- Map3k20: (TS23, RNA in situ)
- Zfp449: (TS23, RNA in situ)
- Stat3: (TS23, RNA in situ)
- Rnf146: (TS23, RNA in situ)
- Map2k6: (TS23, RNA in situ)
- Gpd1: (TS23, RNA in situ)
- Hmgn2: (TS23, RNA in situ)
- Dlx2: (TS23, RNA in situ)
- Nfatc2: (TS23, RNA in situ)
- Ccnd1: (TS23, RNA in situ)
- Med24: (TS23, RNA in situ)
- Neurod2: (TS23, RNA in situ)
- Jade3: (TS23, RNA in situ)
- Hoxb9: (TS23, RNA in situ)
- Zbtb7a: (TS23, RNA in situ)
- Rbm4: (TS23, RNA in situ)
- Zfp467: (TS23, RNA in situ)
- Taf15: (TS23, RNA in situ)
- Tcf25: (TS23, RNA in situ)
- Arrb1: (TS23, RNA in situ)
- Sox30: (TS23, RNA in situ)
- Rnf44 (ring finger protein 44): (TS23, RNA in situ)
- Prodh2: (TS23, RNA in situ)
- Atf1: (TS23, RNA in situ)
- Spryd4: (TS23, RNA in situ)
- Zfyve9 (zinc finger, FYVE domain containing 9): (TS23, RNA in situ)
- Nr1i3: (TS23, RNA in situ)
- Timm8b: (TS23, RNA in situ)
- Rnf115: (TS23, RNA in situ)
- Rad18 (RAD18 E3 ubiquitin protein ligase): (TS23, RNA in situ)
- Cited2: (TS23, RNA in situ)
- Kat6b: (TS23, RNA in situ)
- Zfyve16: (TS23, RNA in situ)
- Trim8: (TS23, RNA in situ)
- Amacr: (TS23, RNA in situ)
- Por: (TS26, RNA in situ)
- Gpi1 (glucose-6-phosphate isomerase 1): (TS28, RNA in situ)
- Mrtfb: (TS23, RNA in situ)
- Irx2: (TS23, RNA in situ)
- Polr2m: (TS23, RNA in situ)
- Fhl3: (TS23, RNA in situ)
- E2f6: (TS23, RNA in situ)
- Xiap: (TS23, RNA in situ)
- Lmo1: (TS23, RNA in situ)
- Atf2: (TS23, RNA in situ)
- Hoxc9: (TS23, RNA in situ)
- Cdc5l: (TS23, RNA in situ)
- Coxfa4: (TS28, RNA in situ)
- Tfdp1: (TS23, RNA in situ)
- Mogat2: (TS23, RNA in situ)
- Smurf1: (TS23, RNA in situ)
- Tbp: (TS23, RNA in situ)
- Slc34a1: (TS23, RNA in situ) PMID:18346943
- Lamtor3: (TS23, RNA in situ)
- Kcnj1: (TS28, RNA in situ)
- Crip1: (TS23, RNA in situ)
- Sema3c: (TS23, RNA in situ)
- Phf12 (PHD finger protein 12): (TS23, RNA in situ)
- Pcgf3: (TS23, RNA in situ)
- Homez (homeodomain leucine zipper-encoding gene): (TS23, RNA in situ)
- Zfp513: (TS23, RNA in situ)
- Egr2: (TS23, RNA in situ)
- Hipk2: (TS26, RNA in situ)
- Phf3: (TS23, RNA in situ)
- Zfand5: (TS23, RNA in situ)
- Sap18: (TS23, RNA in situ)
- Arhgef12: (TS23, RNA in situ)
- Hmgb1: (TS23, RNA in situ)
- E2f1: (TS23, RNA in situ)
- Gtf2e1: (TS23, RNA in situ)
- Rorc: (TS23, RNA in situ)
- Clock: (TS23, RNA in situ)
- Map4k1: (TS23, RNA in situ)
- Tfap2d: (TS23, RNA in situ)
- Ltn1 (listerin E3 ubiquitin protein ligase 1): (TS23, RNA in situ)
- Trip6: (TS23, RNA in situ)
- Prkce: (TS23, RNA in situ)
- Phf2: (TS23, RNA in situ)
- Nr0b2: (TS23, RNA in situ)
- Ugt2b37: (TS23, RNA in situ)
- Trim30a: (TS23, RNA in situ)
- Hoxb5: (TS23, RNA in situ)
- Tlx1: (TS23, RNA in situ)
- Smarca5: (TS23, RNA in situ)
- Elk4: (TS23, RNA in situ)
- Sppl2a: (TS23, RNA in situ)
- Kdm5b: (TS23, RNA in situ)
- Slc13a3: (TS28, RNA in situ)
- Pou2f1 (POU domain, class 2, transcription factor 1): (TS23, RNA in situ)
- 4930555K19Rik: (TS23, RNA in situ)
- Lims1: (TS23, RNA in situ)
- Commd3: (TS23, RNA in situ)
- Afdn: (TS23, RNA in situ)
- Aebp2: (TS23, RNA in situ)
- Gtf2f2: (TS23, RNA in situ)
- Trim37: (TS23, RNA in situ)
- Foxs1: (TS23, RNA in situ)
- Sim2: (TS23, RNA in situ)
- Mef2d: (TS23, RNA in situ)
- Zfp740: (TS23, RNA in situ)
- Rcbtb1: (TS23, RNA in situ)
- Jarid2: (TS23, RNA in situ)
- Pgrmc1: (TS23, RNA in situ)
- Zmym5: (TS23, RNA in situ)
- Zfp94 (zinc finger protein 94): (TS23, RNA in situ)
- Taf7: (TS23, RNA in situ)
- Limk2: (TS23, RNA in situ)
- Litaf (LPS-induced TN factor): (TS23, RNA in situ)
- Zfp281: (TS23, RNA in situ)
- Trim32: (TS23, RNA in situ)
- Irx1: (TS23, RNA in situ)
- Ewsr1: (TS23, RNA in situ)
- Esrra: (TS23, RNA in situ)
- Map4k2 (mitogen-activated protein kinase kinase kinase kinase 2): (TS23, RNA in situ)
- Mpnd (MPN domain containing): (TS23, RNA in situ)
- Creb3l2: (TS23, RNA in situ)
- Btaf1: (TS23, RNA in situ)
- Zfp369: (TS23, RNA in situ)
- Fhl1: (TS23, RNA in situ)
- Mafg: (TS23, RNA in situ)
- Ugt1a10: (TS26, RNA in situ)
- Tfcp2: (TS23, RNA in situ)
- Med1 (mediator complex subunit 1): (TS23, RNA in situ)
- Ttr: (TS23, RNA in situ)
- Lactb2: (TS23, RNA in situ)
- Hmbox1: (TS23, RNA in situ)
- Macf1: (TS23, RNA in situ)
- Zic1: (TS23, RNA in situ)
- Hsf1: (TS23, RNA in situ)
- Ibtk: (TS23, RNA in situ)
- Sema4f: (TS23, RNA in situ)
- Dcp1a: (TS23, RNA in situ)
- Irf9: (TS23, RNA in situ)
- Atf7: (TS23, RNA in situ)
- Dhcr7: (TS23, RNA in situ)
- Hltf: (TS23, RNA in situ)
- Neurl3: (TS23, RNA in situ)
- Kmt2c: (TS23, RNA in situ)
- Zfp672: (TS23, RNA in situ)
- Atf6b: (TS23, RNA in situ)
- Eloa: (TS23, RNA in situ)
- Zbtb4: (TS23, RNA in situ)
- Fblim1: (TS23, RNA in situ)
- Sub1: (TS23, RNA in situ)
- Stab1: (TS23, RNA in situ)
- Rybp: (TS23, RNA in situ)
- Nid2: (TS23, RNA in situ)
- Fus: (TS23, RNA in situ)
- Mt1: (TS26, RNA in situ)
- Zfp687: (TS23, RNA in situ)
- Kdm4b: (TS23, RNA in situ)
- Naip2: (TS23, RNA in situ)
- Smarcal1 (SNF2 related chromatin remodeling ATPase like 1): (TS23, RNA in situ)
- Foxm1 (forkhead box M1): (TS23, RNA in situ)
- Ggnbp2: (TS23, RNA in situ)
- Bach2: (TS23, RNA in situ)
- Aadac: (TS23, RNA in situ)
- Creb1: (TS23, RNA in situ)
- Lef1: (TS23, RNA in situ)
- Zfp41: (TS23, RNA in situ)
- Sema3b: (TS23, RNA in situ)
- Timm10: (TS23, RNA in situ)
- Gtf2i: (TS23, RNA in situ)
- Gria4: (TS23, RNA in situ)
- Smad7: (TS23, RNA in situ)
- Rreb1: (TS23, RNA in situ)
- Sncaip (synuclein, alpha interacting protein (synphilin)): (TS23, RNA in situ)
- Elk1: (TS23, RNA in situ)
- Mybl2: (TS23, RNA in situ)
- Trim26: (TS23, RNA in situ)
- Snapc2: (TS23, RNA in situ)
- Zfp346: (TS23, RNA in situ)
- Tfe3: (TS23, RNA in situ)
- Vezf1: (TS23, RNA in situ)
- Chrnb2: (TS26, RNA in situ); (TS23, RNA in situ)
- Zfp646: (TS23, RNA in situ)
- A630001G21Rik (RIKEN cDNA A630001G21 gene): (TS23, RNA in situ)
- Zfyve27: (TS23, RNA in situ)
- Heyl: (TS23, RNA in situ)
- Stmn2: (TS23, RNA in situ)
- Zfp764: (TS23, RNA in situ)
- Zfp991: (TS23, RNA in situ)
- Mef2a: (TS23, RNA in situ)
- Dpf2: (TS23, RNA in situ)
- Gm2381: (TS23, RNA in situ)
- Hand1: (TS23, RNA in situ)
- Bop1: (TS23, RNA in situ)
- Mrps25: (TS23, RNA in situ)
- Nfyb: (TS23, RNA in situ)
- Lhx1: (TS23, RNA in situ)
- Sult1d1: (TS23, RNA in situ)
- Fmo1: (TS23, RNA in situ)
- Dlx3: (TS23, RNA in situ)
- Osr2: (TS23, RNA in situ)
- Eif5: (TS23, RNA in situ)
- Cbfa2t2: (TS23, RNA in situ)
- Scx: (TS23, RNA in situ)
- Pbx2: (TS23, RNA in situ)
- Hif1a: (TS23, RNA in situ)
- Zfp398: (TS23, RNA in situ)
- Hnf1b: (TS23, RNA in situ)
- Ciz1: (TS23, RNA in situ)
- Mycl: (TS23, RNA in situ)
- Mex3c: (TS23, RNA in situ)
- Kmt5b: (TS23, RNA in situ)
- Id2: (TS23, RNA in situ)
- Arid2: (TS23, RNA in situ)
- Foxc1: (TS23, RNA in situ)
- Zfp292: (TS23, RNA in situ)
- Dcun1d4: (TS23, RNA in situ)
- Med17: (TS23, RNA in situ)
- Pygo1: (TS23, RNA in situ)
- Vdr: (TS23, RNA in situ)
- Cops6: (TS23, RNA in situ)
- Fmo2: (TS23, RNA in situ)
- Zfp92: (TS23, RNA in situ)
- Hmgn1: (TS23, RNA in situ)
- Sertad2: (TS23, RNA in situ)
- Zfp24: (TS23, RNA in situ)
- Med6: (TS23, RNA in situ)
- Zfp566: (TS23, RNA in situ)
- Pdha1: (TS26, RNA in situ)
- Myo15b: (TS23, RNA in situ)
- Glis1: (TS23, RNA in situ)
- Tgif2lx1: (TS23, RNA in situ)
- Polr2i: (TS23, RNA in situ)
- Mapk8ip3: (TS23, RNA in situ)
- Taf1: (TS23, RNA in situ)
- Tpi1: (TS28, RNA in situ)
- Cops3: (TS23, RNA in situ)
- Foxl1: (TS23, RNA in situ)
- Ensa: (TS23, RNA in situ)
- Klf10: (TS23, RNA in situ)
- Zbtb1: (TS23, RNA in situ)
- Obox5: (TS23, RNA in situ)
- Prdm15 (PR domain containing 15): (TS23, RNA in situ)
- Neurog1: (TS23, RNA in situ)
- Zfp207: (TS23, RNA in situ)
- Onecut2: (TS23, RNA in situ)
- S1pr3: (TS23, RNA in situ)
- Cenpb: (TS23, RNA in situ)
- Zranb2: (TS23, RNA in situ)
- Rnf220: (TS23, RNA in situ)
- Evx1: (TS23, RNA in situ)
- Zfp937: (TS23, RNA in situ)
- Bmp6: (TS23, RNA in situ)
- Zfp623: (TS23, RNA in situ)
- Mcrs1: (TS23, RNA in situ)
- Tcf3 (transcription factor 3): (TS23, RNA in situ)
- Spi1: (TS23, RNA in situ)
- Ncoa2: (TS23, RNA in situ)
- Ldb1: (TS23, RNA in situ)
- Trim12c: (TS23, RNA in situ)
- Tacc3: (TS23, RNA in situ)
- Slc27a2 (solute carrier family 27 (fatty acid transporter), member 2): (TS23, RNA in situ)
- Zfp180: (TS23, RNA in situ)
- Lsr: (TS23, RNA in situ)
- Akt2: (TS23, RNA in situ)
- Ebf2: (TS23, RNA in situ)
- Med23: (TS23, RNA in situ)
- Repin1 (replication initiator 1): (TS23, RNA in situ)
- Yeats4: (TS23, RNA in situ)
- Fas: (TS23, RNA in situ)
- Sra1: (TS23, RNA in situ)
- Sox4: (TS23, RNA in situ)
- Smarce1: (TS23, RNA in situ)
- Git2: (TS23, RNA in situ)
- Grhl1: (TS23, RNA in situ)
- Trp53: (TS23, RNA in situ)
- Brd3: (TS23, RNA in situ)
- Slc6a20b: (TS23, RNA in situ)
- Grina: (TS23, RNA in situ)
- Ugt2b34: (TS28, RNA in situ)
- Akr1c6 (aldo-keto reductase family 1, member C6): (TS28, RNA in situ)
- Tbx5: (TS23, RNA in situ)
- Tcf21: (TS23, RNA in situ)
- Hes3: (TS23, RNA in situ)
- Sox15: (TS23, RNA in situ)
- Uhrf1: (TS23, RNA in situ)
- Aggf1: (TS23, RNA in situ)
- Hoxd4: (TS23, RNA in situ)
- Susd3: (TS23, RNA in situ)
- Gsx2: (TS23, RNA in situ)
- Zfp553 (zinc finger protein 553): (TS23, RNA in situ)
- Trp53rkb: (TS23, RNA in situ)
- Hoxc8: (TS23, RNA in situ)
- Nr4a3: (TS23, RNA in situ)
- Trim2: (TS23, RNA in situ)
- Dlx1: (TS23, RNA in situ)
- Dmtf1 (cyclin D binding myb like transcription factor 1): (TS23, RNA in situ)
- Bfar: (TS23, RNA in situ)
- Snw1: (TS23, RNA in situ)
- Foxo3: (TS23, RNA in situ)
- Zdhhc16: (TS23, RNA in situ)
- Rdh16f2: (TS23, RNA in situ)
- Rnf183: (TS23, RNA in situ)
- Klhl21: (TS23, RNA in situ)
- Rest: (TS23, RNA in situ)
- Taf9: (TS23, RNA in situ)
- Ssr3: (TS23, RNA in situ)
- Zfp9: (TS23, RNA in situ)
- Zbtb22 (zinc finger and BTB domain containing 22): (TS23, RNA in situ)
- Esrp2: (TS23, RNA in situ)
- Zfp821: (TS23, RNA in situ)
- Akt1: (TS23, RNA in situ)
- Pkhd1l1: (TS23, RNA in situ)
- Maz (MYC-associated zinc finger protein (purine-binding transcription factor)): (TS23, RNA in situ)
- Psen2 (presenilin 2): (TS23, RNA in situ)
- Akap10: (TS23, RNA in situ)
- Gpx6: (TS28, RNA in situ)
- Ahctf1: (TS23, RNA in situ)
- Pou3f2: (TS23, RNA in situ)
- Nsd3: (TS23, RNA in situ)
- Gnb5: (TS23, RNA in situ)
- Nfe2l2: (TS23, RNA in situ)
- Ccnd2: (TS23, RNA in situ)
- Tst: (TS23, RNA in situ)
- Amfr: (TS23, RNA in situ)
- Hnf4a (hepatic nuclear factor 4, alpha): (TS23, RNA in situ)
- Epor: (TS23, RNA in situ)
- Zfp760: (TS23, RNA in situ)
- Mnt: (TS23, RNA in situ)
- Klhl12: (TS23, RNA in situ)
- Ssrp1: (TS23, RNA in situ)
- Phf1: (TS23, RNA in situ)
- Trim35: (TS23, RNA in situ)
- Hmgb3: (TS23, RNA in situ)
- Sst (somatostatin): (TS23, RNA in situ)
- Rnf34: (TS23, RNA in situ)
- Zpr1: (TS23, RNA in situ)
- Exoc2: (TS23, RNA in situ)
- Rnf5: (TS23, RNA in situ)
- Sparc: (TS23, RNA in situ)
- Rnf24: (TS23, RNA in situ)
- Zfp574 (zinc finger protein 574): (TS23, RNA in situ)
- Sord: (TS23, RNA in situ)
- Rag1: (TS23, RNA in situ)
- Rhox9: (TS23, RNA in situ)
- Gatm: (TS23, RNA in situ)
- Zfp51: (TS23, RNA in situ)
- Cgref1: (TS23, RNA in situ)
- Aadat: (TS28, RNA in situ)
- Irf2: (TS23, RNA in situ)
- Cnbp: (TS23, RNA in situ)
- Max: (TS23, RNA in situ)
- Dpf3: (TS23, RNA in situ)
- Gsta4: (TS26, RNA in situ)
- Ikzf5 (IKAROS family zinc finger 5): (TS23, RNA in situ)
- Rnf19a (ring finger protein 19A): (TS23, RNA in situ)
- Zfp787: (TS23, RNA in situ)
- Dcun1d3: (TS23, RNA in situ)
- Slc6a13: (TS23, RNA in situ)
- Tfap4: (TS23, RNA in situ)
- Bcl11a: (TS23, RNA in situ)
- Rnf10 (ring finger protein 10): (TS23, RNA in situ)
- Cdh6: (TS23, RNA in situ)
- Eif3f: (TS23, RNA in situ)
- Trip4: (TS23, RNA in situ)
- Zfp606 (zinc finger protein 606): (TS23, RNA in situ)
- C1qbp (complement component 1, q subcomponent binding protein): (TS23, RNA in situ)
- Mynn: (TS23, RNA in situ)
- Tfam: (TS23, RNA in situ)
- Pou6f1: (TS23, RNA in situ)
- Tgif1: (TS23, RNA in situ)
- Gtf2a1: (TS23, RNA in situ)
- Wasl (WASP like actin nucleation promoting factor): (TS23, RNA in situ)
- Ctdsp2: (TS23, RNA in situ)
- Rhox13: (TS23, RNA in situ)
- Arid1a: (TS23, RNA in situ)
- Zfp410: (TS23, RNA in situ)
- Fbp2: (TS23, RNA in situ)
- Klf16: (TS23, RNA in situ)
- Hes2: (TS23, RNA in situ)
- Runx1: (TS23, RNA in situ)
- Mecom: (TS23, RNA in situ)
- Wbp4: (TS23, RNA in situ)
- Csnk2a2: (TS23, RNA in situ)
- Sall1: (TS23, RNA in situ)
- Zfp27: (TS23, RNA in situ)
- Mllt10: (TS23, RNA in situ)
- Zkscan16: (TS23, RNA in situ)
- Hes5: (TS23, RNA in situ)
- Rnf2: (TS23, RNA in situ)
- Snapc5 (small nuclear RNA activating complex, polypeptide 5): (TS23, RNA in situ)
- Smad4: (TS23, RNA in situ)
- Arsa: (TS23, RNA in situ)
- Etv3 (ets variant 3): (TS23, RNA in situ)
- Sema5a: (TS23, RNA in situ)
- Zkscan3: (TS23, RNA in situ)
- Ppard: (TS23, RNA in situ)
- Zfp426: (TS23, RNA in situ)
- Clcnka: (TS28, RNA in situ)
- Zfp523: (TS23, RNA in situ)
- Tmem68: (TS23, RNA in situ)
- Zfp213: (TS23, RNA in situ)
- Cpsf4: (TS23, RNA in situ)
- Nr4a1 (nuclear receptor subfamily 4, group A, member 1): (TS23, RNA in situ)
- Acadm: (TS23, RNA in situ)
- Foxn2: (TS23, RNA in situ)
- Ascl2: (TS23, RNA in situ)
- Map3k7: (TS23, RNA in situ)
- Zkscan8: (TS23, RNA in situ)
- Ebf4: (TS23, RNA in situ)
- Ms4a6b: (TS23, RNA in situ)
- Hmg20a: (TS23, RNA in situ)
- Zmiz2: (TS23, RNA in situ)
- Hoxd12: (TS23, RNA in situ)
- Bmpr1a: (TS23, RNA in situ)
- Dpep1 (dipeptidase 1): (TS23, RNA in situ)
- Ing4: (TS23, RNA in situ)
- Chd4: (TS23, RNA in situ)
- Slc26a4 (solute carrier family 26, member 4): (TS28, RNA in situ)
- Phf23: (TS23, RNA in situ)
- Tmem176a: (TS28, RNA in situ); (TS26, RNA in situ)
- Tnfrsf21: (TS23, RNA in situ)
- Kmt2a: (TS23, RNA in situ)
- Dido1: (TS23, RNA in situ)
- Ikbkb: (TS23, RNA in situ)
- Mesp2: (TS23, RNA in situ)
- Zbtb25: (TS23, RNA in situ)
- Crip2: (TS23, RNA in situ)
- Zmat2: (TS23, RNA in situ)
- Foxo4: (TS23, RNA in situ)
- Smurf2: (TS23, RNA in situ)
- Trim44: (TS23, RNA in situ)
- Csf1r: (TS23, RNA in situ)
- Phf14: (TS23, RNA in situ)
- Brd2: (TS23, RNA in situ)
- Prrx1: (TS23, RNA in situ)
- Stat4: (TS23, RNA in situ)
- Ttc36: (TS23, RNA in situ)
- Trim33: (TS23, RNA in situ)
- Arf1: (TS23, RNA in situ)
- Zfp319: (TS23, RNA in situ)
- Champ1 (chromosome alignment maintaining phosphoprotein 1): (TS23, RNA in situ)
- Zfp688: (TS23, RNA in situ)
- Cxxc1: (TS23, RNA in situ)
- Hbp1: (TS23, RNA in situ)
- Tcea3: (TS23, RNA in situ)
- Zfp668: (TS23, RNA in situ)
- Sharpin: (TS23, RNA in situ)
- Zmynd19: (TS23, RNA in situ)
- Arfgap2: (TS23, RNA in situ)
- Cdx1: (TS23, RNA in situ)
- Tcf20: (TS23, RNA in situ)
- Mta3: (TS23, RNA in situ)
- Glyctk: (TS23, RNA in situ)
- Bard1: (TS23, RNA in situ)
- Otub1 (OTU domain, ubiquitin aldehyde binding 1): (TS23, RNA in situ)
- Maml3: (TS23, RNA in situ)
- Rtn4: (TS23, RNA in situ)
- Zfp692: (TS23, RNA in situ)
- Syne4: (TS26, RNA in situ)
- Supt4a: (TS23, RNA in situ)
- Casp4 (caspase 4, apoptosis-related cysteine peptidase): (TS23, RNA in situ)
- Zfp260: (TS23, RNA in situ)
- 0610005C13Rik: (TS23, RNA in situ)
- Zfp143: (TS23, RNA in situ)
- Ssr1: (TS23, RNA in situ)
- Tinag: (TS26, RNA in situ)
- Runx2: (TS23, RNA in situ)
- Srf: (TS23, RNA in situ)
- Nkx3-1: (TS23, RNA in situ)
- Ace: (TS23, RNA in situ)
- Lztr1 (leucine-zipper-like transcriptional regulator, 1): (TS23, RNA in situ)
- Pamr1: (TS26, RNA in situ)
- Stab2: (TS23, RNA in situ)
- Rlf: (TS23, RNA in situ)
- Bhlhe23: (TS23, RNA in situ)
- E4f1: (TS23, RNA in situ)
- S100g: (TS28, RNA in situ)
- Ifngr2: (TS23, RNA in situ)
- Erf: (TS23, RNA in situ)
- Snip1: (TS23, RNA in situ)
- Bsx: (TS23, RNA in situ)
- Nhlh1: (TS23, RNA in situ)
- Kat2b: (TS23, RNA in situ)
- Mta2: (TS23, RNA in situ)
- Arnt2: (TS23, RNA in situ)
- Slc22a12: (TS28, RNA in situ)
- Rnf111: (TS23, RNA in situ)
- Sf1: (TS23, RNA in situ)
- Msx2 (msh homeobox 2): (TS23, RNA in situ)

Structure: late tubule
Identifier: EMAPA:28527
Parent terms: part of renal cortex
Child terms with annotated genes: cortical renal tubule (630); capillary loop renal corpuscle (172); maturing renal corpuscle (341)
